Organism: Sus scrofa
Source: Gene Ontology annotations
Aspect: biological process
Evidence codes: IEA electronic annotation

Genes annotated directly (2):
- CXCR4 (C-X-C motif chemokine receptor 4): involved in, IEA
- CD74 (CD74 molecule): involved in, IEA

GO term: positive regulation of macrophage migration inhibitory factor signaling pathway
Any process that activates or increases the frequency, rate or extent of macrophage migration inhibitory factor signaling pathway.
Identifier: GO:2000448
Synonyms: positive regulation of macrophage migration inhibitory factor signalling pathway; positive regulation of MIF signaling pathway
Parent terms: is a positive regulation of cytokine-mediated signaling pathway; is a regulation of macrophage migration inhibitory factor signaling pathway
Regulates: positively regulates macrophage migration inhibitory factor signaling pathway
